Organism: Homo sapiens
Source: Probes & Drugs

Targets (4):
- KDM4E (lysine demethylase 4E): biochemical pActivity 4.4
- PHKA2 (phosphorylase kinase regulatory subunit alpha 2): biochemical pActivity 4.75
- RORC (RAR related orphan receptor C): biochemical pActivity 5.05
- RXFP1 (relaxin family peptide receptor 1): biochemical pActivity 4.65

Compound: WAY-299174
